Organism: Mus musculus
Source: Enrichr library MGI Mammalian Phenotype 2017
Set type: genes associated with a phenotype

Genes (15):
- Bicd2 (BICD cargo adaptor 2)
- Bbs1 (Bardet-Biedl syndrome 1)
- Fzd3 (frizzled class receptor 3)
- Mkks (McKusick-Kaufman syndrome)
- Arl6 (ADP-ribosylation factor-like 6)
- Gsx2 (GS homeobox 2)
- Zdhhc13 (zinc finger, DHHC domain containing 13)
- Ebf1 (early B cell factor 1)
- Vps13a (vacuolar protein sorting 13A)
- Wasf1 (WASP family, member 1)
- Drd1 (dopamine receptor D1)
- Zdhhc17 (zinc finger, DHHC domain containing 17)
- Dscam (DS cell adhesion molecule)
- Foxg1 (forkhead box G1)
- Bbs7 (Bardet-Biedl syndrome 7)

Gene set: MP:0012468 decreased striatum area
